# UPF1

Organism: Homo sapiens
Source: miEAA, NPInter precursor

microRNAs (2):
- hsa-mir-24-1
- hsa-mir-107
